Organism: Homo sapiens
Source: Harmonizome dataset DisGeNET Gene-Disease Associations
Set type: disease
Association: gene-disease associations curated from genetic association studies
Measurement: genetic association by data aggregation from genome-wide association and other genetic association studies

Genes (11):
A2M AFP CDK5 EIF4EBP1 ERBB2 F2 F5 PLAT SERPING1 TBL1XR1 TP53

Set: Embolism
Link: https://www.disgenet.org/browser/0/1/0/C0085307
